# increased pulse pressure

Organism: Rattus norvegicus
Source: Rat Genome Database, Mammalian Phenotype annotations

increase in the difference between systolic and diastolic blood pressure

Genes whose perturbation gives this phenotype (1):
- Rarres2 (retinoic acid receptor responder 2): PMID:29906243

Identifier: MP:0006265
Parent terms: is a abnormal pulse pressure
